Organism: Homo sapiens
Source: MSigDB 2026.2.Hs, GO biological process

Members (16):
- ADCY10 (adenylate cyclase 10)
- ADRB1 (adrenoceptor beta 1)
- ADRB2 (adrenoceptor beta 2)
- BNIP3 (BCL2 interacting protein 3)
- CAMK2A (calcium/calmodulin dependent protein kinase II alpha)
- CAMK2D (calcium/calmodulin dependent protein kinase II delta)
- CAPN2 (calpain 2)
- LTK (leukocyte receptor tyrosine kinase)
- MIR16-1 (microRNA 16-1)
- MIR17 (microRNA 17)
- MIR195 (microRNA 195)
- MIR320A (microRNA 320a)
- MIR34A (microRNA 34a)
- POU4F2 (POU class 4 homeobox 2)
- PTPN1 (protein tyrosine phosphatase non-receptor type 1)
- SMAD4 (SMAD family member 4)

Gene set: GOBP_POSITIVE_REGULATION_OF_STRIATED_MUSCLE_CELL_APOPTOTIC_PROCESS
positive regulation of striated muscle cell apoptotic process
Exact source: GO:0010663
